Organism: Homo sapiens
Source: miEAA, miRTarBase mature

microRNAs (82):
- hsa-miR-1227-3p
- hsa-miR-1245a
- hsa-miR-1343-3p
- hsa-miR-1468-3p
- hsa-miR-149-3p
- hsa-miR-17-3p
- hsa-miR-183-5p
- hsa-miR-193a-3p
- hsa-miR-193b-3p
- hsa-miR-203a-3p
- hsa-miR-30c-1-3p
- hsa-miR-30c-2-3p
- hsa-miR-3122
- hsa-miR-3190-3p
- hsa-miR-3190-5p
- hsa-miR-329-3p
- hsa-miR-362-3p
- hsa-miR-383-3p
- hsa-miR-3913-5p
- hsa-miR-3926
- hsa-miR-3941
- hsa-miR-4252
- hsa-miR-4258
- hsa-miR-4293
- hsa-miR-4299
- hsa-miR-4310
- hsa-miR-433-5p
- hsa-miR-4418
- hsa-miR-4485-5p
- hsa-miR-450a-1-3p
- hsa-miR-455-3p
- hsa-miR-4728-5p
- hsa-miR-4744
- hsa-miR-4783-5p
- hsa-miR-497-3p
- hsa-miR-509-3-5p
- hsa-miR-509-5p
- hsa-miR-5197-5p
- hsa-miR-548ac
- hsa-miR-548aj-5p
- hsa-miR-548aw
- hsa-miR-548bb-3p
- hsa-miR-548d-3p
- hsa-miR-548e-5p
- hsa-miR-548f-5p
- hsa-miR-548g-3p
- hsa-miR-548g-5p
- hsa-miR-548h-3p
- hsa-miR-548s
- hsa-miR-548u
- hsa-miR-548x-5p
- hsa-miR-548z
- hsa-miR-5687
- hsa-miR-5692b
- hsa-miR-5692c
- hsa-miR-593-5p
- hsa-miR-603
- hsa-miR-6073
- hsa-miR-6499-3p
- hsa-miR-651-3p
- hsa-miR-6513-5p
- hsa-miR-652-5p
- hsa-miR-6783-3p
- hsa-miR-6785-5p
- hsa-miR-6788-5p
- hsa-miR-6799-5p
- hsa-miR-6830-5p
- hsa-miR-6849-3p
- hsa-miR-6869-5p
- hsa-miR-6883-5p
- hsa-miR-7106-5p
- hsa-miR-7108-3p
- hsa-miR-7157-5p
- hsa-miR-7161-5p
- hsa-miR-767-5p
- hsa-miR-7977
- hsa-miR-8062
- hsa-miR-8069
- hsa-miR-8079
- hsa-miR-8485
- hsa-miR-887-5p
- hsa-miR-888-5p

microRNA set: TMPPE
